InterPro Predicted Protein Domain Annotations
Organism: Homo sapiens
Source: Harmonizome
Protein domains predicted for gene products based on sequence similarity to known domain signatures

MOZ/SAS-like protein: KAT5, KAT6A, KAT6B, KAT7, KAT8
Condensin-2 complex subunit G2: NCAPG2
Transcription factor SOX: SOX1, SOX14, SOX2, SOX21, SOX3
Exostosin-like: EXT1, EXT2, EXTL1, EXTL2, EXTL3
Peptidase C26, gamma-glutamyl hydrolase: GGH
Brorin: VWC2
Insulin-induced gene 1 protein: INSIG1
Gamma-aminobutyric-acid A receptor, alpha 2 subunit: GABRA2
Vascular endothelial growth factor receptor 1 (VEGFR1): FLT1
Vesicle-associated membrane-protein-associated protein: VAPA, VAPB
Mas-related G protein-coupled receptor G: MRGPRG
Ribosomal protein L4/L1e, bacterial-type: MRPL4
Biotin-binding site: ACACA, MCCC1, PC, PCCA
Synaptonemal complex central element protein 3: SYCE3
Ceruloplasmin: CP
Cordon-bleu, ubiquitin-like domain: COBL, COBLL1
Peroxisome biogenesis factor 1, N-terminal: PEX1
Antifreeze-like/N-acetylneuraminic acid synthase C-terminal: NANS
C-CAP/cofactor C-like domain: CAP1, CAP2, RP2, TBCC, TBCCD1
DNA topoisomerase I, catalytic core, alpha-helical subdomain, eukaryotic-type: TOP1, TOP1MT
Zinc finger, FLYWCH-type: FLYWCH1
Inositol 1,4,5-trisphosphate receptor-interacting protein-like 1: ITPRIPL1
TOM1-like protein 1: TOM1L1
Voltage-dependent calcium channel, T-type, alpha-1I subunit: CACNA1I
Golgi SNAP receptor complex, subunit 1: GOSR1
Poly(A) polymerase, central domain: PAPOLA, PAPOLB, PAPOLG
Heat shock factor protein 5: HSF5
Glucosidase 2 subunit beta: PRKCSH
Lipid transport protein, beta-sheet shell: APOB, MTTP
CTP synthase: CTPS1, CTPS2
